# Las1 complex

Organism: Sus scrofa
Source: Gene Ontology annotations
Aspect: cellular component
Evidence codes: IEA electronic annotation

A four subunit complex, that comprises all the necessary RNA processing enzymes (endonuclease, polynucleotide kinase, and exonuclease) to mediate 'cistronic rRNA transcript ITS2 (internal transcribed spacer) cleavage' (GO:0000448).

Genes annotated directly (1):
- LAS1L (LAS1 like ribosome biogenesis factor): part of, IEA

Identifier: GO:0090730
Parent terms: is a endoribonuclease complex; is a protein kinase complex; is a exoribonuclease complex; part of cytosol
